GO term: JUN kinase kinase kinase activity
Species: Xenopus laevis
Database: Gene Ontology annotations
Description: Catalysis of the reaction: JNKK + ATP = JNKK phosphate + ADP. This reaction is the phosphorylation and activation of JUN kinase kinases (JNKKs).
Identifier: GO:0004706
Synonyms: JNKKK
Parent terms: is a MAP kinase kinase kinase activity
Aspect: molecular function
Evidence codes: IDA direct assay

Genes annotated directly (1):
- map3k10.L (mitogen-activated protein kinase kinase kinase 10 L homeolog): enables, IDA PMID:12753919
